Organism: Homo sapiens
Source: DisGeNET, all sources
Class: Disease or Syndrome

Score below 0.1, mostly text-mined (15):
TSC1 TSC2 AIF1 BMP4 CD34 CDK1 MUC1 PTEN SLC12A3 LILRB2 TBR1 MLYCD FOXP1 TESC THEM4

Disease: FCD IIB
UMLS: C4479709
